Organism: Saccharomyces cerevisiae
Source: TFLink, small- and large-scale evidence

Targets (113):
EMP46, UBP1, RAV2, PRI2, ACO1, ICT1, ADE6, BBP1, TFB2, RAD23, INA17, PCL1, CRP1, DPH1, CTP1, EDC3, FET3, LYS20, ALD6, CEM1, LYS4, FDH2, SWI1, MDJ2, SED5,
ADE1, OAC1, TYR1, PEX25, RPN10, SPR1, CRG1, NPP2, OCH1, FDH1, RIX7, ALT2, HIS5, MCH5, AQR1, FAA1, TIR1, LYS21, SDT1, LEU1, PRB1, SMB1, ILV5, HXT2, EDC1,
PFK27, SEC8, GPX2, CBT1, MAG2, MCH4, CDC21, YJU3, IRC7, BAT2, HMO1, LYS12, OPY1, PDR17, LYS9, PAU12, ADE17, RFA2, ACO2, SRN2, SIT1, TOS4, CYK3, TOM20, MAE1,
CBP1, ALT1, RCN2, RNA1, NDE1, NMD5, AIM46, LEU5, YHM2, FCF1, MET14, SVS1, GUF1, ADE4, GDH3, POR1, DIC1, PAU10, RPN14, MRX10, PEX11, SKO1, GDH1, VID24, LYS1,
ICS2, LSC2, PRM4, ADD66, RTS3, RSB1, NET1, SIW14, MIC27, ERG8, TIM50, SIL1, CSI2

Transcription factor: EDS1 (Eds1p)
